corticotropin-releasing hormone receptor 1 binding
Macaca mulatta, Gene Ontology annotations

Binding to a corticotropin-releasing hormone receptor 1 (CRHR1). CRHR1 is the major subtype in the pituitary corticotroph, and mediates the stimulatory actions of corticotropin-releasing hormone on corticotropin hormone secretion. CRHR1 are also located in cortical areas of the brain, cerebellum and limbic system.

Identifier: GO:0051430
Synonyms: CRHR1 binding; type 1 corticotropin releasing factor receptor binding; type 1 corticotropin-releasing factor receptor binding
Parent terms: is a corticotropin-releasing hormone receptor binding
Aspect: molecular function
Evidence codes: IBA biological aspect of ancestor

Genes annotated directly (3):
- CRH (corticotropin releasing hormone): enables, IBA
- GNAO1 (G protein subunit alpha o1): enables, IBA
- UCN (urocortin): enables, IBA
